Organism: Xenopus laevis
Source: Gene Ontology annotations
Aspect: biological process
Evidence codes: IEA electronic annotation

Genes annotated directly (2):
- nipbl.L (NIPBL, cohesin loading factor L homeolog): acts upstream of or within, IEA
- nipbl.S (NIPBL, cohesin loading factor S homeolog): acts upstream of or within, IEA

Further genes annotated to more specific terms (27):
edil3.L, ern1.L, fgf9.S, foxn4.S, id2.L, id2.S, irx1.L, irx5.L, lhx1.L, lrig3.S, nav2.L, not.L, not.S, otx2.S, phactr4.L, phactr4.S, qki.S, rbpms2.S, setdb2.S, sfrp5.L, six1.L, slc44a4.L, sobp.L, sox9.L, sox9.S,
tcf21.L, wnt6.S

GO term: embryonic organ morphogenesis
Morphogenesis, during the embryonic phase, of a tissue or tissues that work together to perform a specific function or functions. Morphogenesis is the process in which anatomical structures are generated and organized. Organs are commonly observed as visibly distinct structures, but may also exist as loosely associated clusters of cells that work together to perform a specific function or functions.
Identifier: GO:0048562
Parent terms: is a animal organ morphogenesis; is a embryonic morphogenesis; part of embryonic organ development
Child terms with annotated genes: embryonic heart tube morphogenesis (3); ear morphogenesis (8); embryonic eye morphogenesis (3); embryonic digestive tract morphogenesis (7); notochord morphogenesis (4); embryonic skeletal system morphogenesis (2); otic vesicle morphogenesis (5)
